# Combined immunodeficiency

Organism: Homo sapiens
Source: Human Phenotype Ontology gene annotations

A group of phenotypically heterogeneous genetic disorders characterized by profound deficiencies of T- and B-cell function, which predispose the patients to both infectious and noninfectious complications.

Genes with this phenotype in their diseases (26):
- ACP5 (acid phosphatase 5, tartrate resistant): Spondyloenchondrodysplasia with immune dysregulation (OMIM:607944)
- AK2 (adenylate kinase 2): reticular dysgenesis (OMIM:267500)
- BUB1B (BUB1 mitotic checkpoint serine/threonine kinase B): mosaic variegated aneuploidy syndrome 1 (OMIM:257300)
- CD19 (CD19 molecule): immunodeficiency, common variable, 2 (OMIM:240500, 5/5); immunodeficiency, common variable, 3 (OMIM:613493, 4/4)
- CR2 (complement C3d receptor 2): immunodeficiency, common variable, 2 (OMIM:240500, 5/5)
- DIAPH1 (diaphanous related formin 1): Progressive microcephaly-seizures-cortical blindness-developmental delay syndrome (ORPHA:477814, occasional)
- DOCK2 (dedicator of cytokinesis 2): DOCK2 deficiency (OMIM:616433)
- FOXN1 (forkhead box N1): T-cell immunodeficiency with thymic aplasia (ORPHA:83471, occasional)
- ICOS (inducible T cell costimulator): immunodeficiency, common variable, 2 (OMIM:240500, 5/5)
- ICOSLG (inducible T cell costimulator ligand): immunodeficiency 119 (OMIM:620825, 1/1)
- IKZF1 (IKAROS family zinc finger 1): pancytopenia due to IKZF1 mutations (OMIM:616873)
- IL2RG (interleukin 2 receptor subunit gamma): combined T cell and B cell immunodeficiency (OMIM:312863, 1/1)
- IRF2BP2 (interferon regulatory factor 2 binding protein 2): immunodeficiency, common variable, 14 (OMIM:617765, 3/3)
- ITPR3 (inositol 1,4,5-trisphosphate receptor type 3): immunodeficiency 133 (OMIM:621254, 5/5)
- KNSTRN (kinetochore localized astrin (SPAG5) binding protein): Combined immunodeficiency with facio-oculo-skeletal anomalies (ORPHA:221139, frequent)
- MGAT2 (alpha-1,6-mannosyl-glycoprotein 2-beta-N-acetylglucosaminyltransferase): MGAT2-CDG (ORPHA:79329, occasional)
- MS4A1 (membrane spanning 4-domains A1): immunodeficiency, common variable, 5 (OMIM:613495, 1/1)
- NFKB1 (nuclear factor kappa B subunit 1): immunodeficiency, common variable, 12 (OMIM:616576, 14/20)
- NFKB2 (nuclear factor kappa B subunit 2): immunodeficiency, common variable, 10 (OMIM:615577, 4/4)
- PIK3CD (phosphatidylinositol-4,5-bisphosphate 3-kinase catalytic subunit delta): Combined immunodeficiency with facio-oculo-skeletal anomalies (ORPHA:221139, frequent)
- PIK3R1 (phosphoinositide-3-kinase regulatory subunit 1): Activated PI3K-delta syndrome 2 (ORPHA:693681, frequent)
- RAG1 (recombination activating 1): combined cellular and humoral immune defects with granulomas (OMIM:233650)
- RAG2 (recombination activating 2): combined cellular and humoral immune defects with granulomas (OMIM:233650)
- RNU6ATAC (RNA, U6atac small nuclear): Mendez-Johnson immunoneurologic syndrome (OMIM:621585, 1/1)
- TNFRSF13B (TNF receptor superfamily member 13B): immunodeficiency, common variable, 2 (OMIM:240500, 5/5)
- TNFRSF13C (TNF receptor superfamily member 13C): immunodeficiency, common variable, 2 (OMIM:240500, 5/5); immunodeficiency, common variable, 4 (OMIM:613494, 2/2)

Genes in whose patients this phenotype was looked for and not seen (1):
- EPG5 (ectopic P-granules 5 autophagy tethering factor): neurodevelopmental disorder with parkinsonism or other movement abnormalities (OMIM:621506, 0/6)

Further genes annotated to more specific terms (19):
EXTL3 POLD3 PNP PSMB10 BCL11B JAK3 RMRP PRKDC TTC7A PI4KA CHD7 DCLRE1C PGM3 CD3D NUDCD3 ADA MTHFD1 IL7R LIG4

Identifier: HP:0005387
Parent terms: is a Immunodeficiency
Child terms with annotated genes: Severe combined immunodeficiency (23)
